# pustular psoriasis 14

Organism: Mus musculus
Source: Alliance of Genome Resources disease annotations
Evidence codes: IEA electronic annotation

A psoriasis characterized by sudden, repeated episodes of high-grade fever, generalized rash, and disseminated pustules, with hyperleukocytosis and elevated serum levels of C-reactive protein that has material basis in homozygous or compound heterozygous mutation in the IL36RN gene on chromosome 2q14.

Associated genes (1):
- Il36rn (interleukin 36 receptor antagonist): implicated via orthology, IEA based on IL36RN (Hsa)

Identifier: DOID:0080474
Synonyms: acrodermatitis continua of Hallopeau; ACRODERMATITIS CONTINUA SUPPURATIVA OF HALLOPEAU; acute generalised pustular psoriasis; deficiency of IL-36R antagonist; deficiency of the interleukin-36 receptor antagonist; DITRA
Parent terms: is a psoriasis
